GO term: DNA replication-dependent chromatin assembly
Species: Danio rerio
Database: Gene Ontology annotations
Description: The formation of nucleosomes on newly synthesized DNA, coupled to strand elongation.
Identifier: GO:0006335
Parent terms: is a chromatin organization
Aspect: biological process
Evidence codes: IBA biological aspect of ancestor; IEA electronic annotation; ISS sequence or structural similarity

Genes annotated directly (6):
- asf1ba (anti-silencing function 1B histone chaperone a): involved in, IBA
- asf1bb (anti-silencing function 1B histone chaperone b): involved in, IBA
- chaf1a (chromatin assembly factor 1, subunit A (p150)): involved in, ISS; IBA
- chaf1b (chromatin assembly factor 1, subunit B): involved in, IEA
- nasp (nuclear autoantigenic sperm protein (histone-binding)): involved in, IBA
- rbbp4 (retinoblastoma binding protein 4): involved in, ISS
